regulation of protein activation cascade (GO:2000257)
Mus musculus, miEAA, GO Annotations indirect mature

microRNAs (42):
- mmu-miR-669m-5p
- mmu-miR-5135
- mmu-miR-297b-3p
- mmu-miR-466q
- mmu-miR-1187
- mmu-miR-669f-3p
- mmu-miR-669m-3p
- mmu-miR-466p-5p
- mmu-miR-490-3p
- mmu-miR-466a-5p
- mmu-miR-327
- mmu-miR-466n-3p
- mmu-miR-466a-3p
- mmu-miR-139-5p
- mmu-miR-3089-5p
- mmu-miR-467f
- mmu-miR-466n-5p
- mmu-miR-466j
- mmu-miR-466m-5p
- mmu-miR-669c-3p
- mmu-miR-1912-3p
- mmu-miR-22-3p
- mmu-miR-466e-5p
- mmu-miR-467g
- mmu-miR-466f-3p
- mmu-miR-410-3p
- mmu-miR-466d-3p
- mmu-miR-377-3p
- mmu-miR-466l-5p
- mmu-miR-466k
- mmu-miR-344d-3p
- mmu-miR-708-5p
- mmu-miR-344e-3p
- mmu-miR-466e-3p
- mmu-miR-466f-5p
- mmu-miR-466h-5p
- mmu-miR-466i-5p
- mmu-miR-466f
- mmu-miR-28a-5p
- mmu-miR-1195
- mmu-miR-105
- mmu-miR-466d-5p
